Disease: mitochondrial complex III deficiency nuclear type 4
Species: Rattus norvegicus
Database: Alliance of Genome Resources disease annotations
Description: A mitochondrial complex III deficiency that has material basis in homozygous mutation in the UQCRQ gene on chromosome 5q31.
Identifier: DOID:0080113
Synonyms: MC3DN4; UQCRQ-RELATED CONDITION
Parent terms: is a mitochondrial complex III deficiency
Evidence codes: IEA electronic annotation

Associated genes (1):
- Uqcrq (ubiquinol-cytochrome c reductase, complex III subunit VII): implicated via orthology, IEA based on UQCRQ (Hsa)
